Disease: Ellis-Van Creveld syndrome
Species: Caenorhabditis elegans
Database: Alliance of Genome Resources disease annotations
Description: A syndrome characterized by short limbs, short ribs, postaxial polydactyly, dysplastic nails and teeth, and in many patients congenital cardiac defects that has material basis in homozygous or compound heterozygous mutation in either the EVC or EVC2 gene on chromosome 4p16.2.
Identifier: DOID:12714
Synonyms: Chondroectodermal Dysplasia; chondroectodermal dysplasias; Ellis-Van Creveld dysplasia; EVC; mesoectodermal dysplasia; mesoectodermal dysplasias
Parent terms: is a autosomal recessive disease; is a ectodermal dysplasia; is a osteochondrodysplasia
Child terms with annotated genes: asphyxiating thoracic dystrophy 1 (1)
Evidence codes: IEA electronic annotation

Associated genes (1):
- ifta-1 (Anaphase-promoting complex subunit 4-like WD40 domain-containing protein): implicated via orthology, IEA based on WDR35 (Hsa)

Further genes annotated to more specific terms (1):
che-11
